Organism: Drosophila melanogaster
Source: FlyBase phenotype annotations (phenotypic class, or the anatomical structure affected)

Genes whose perturbation gives this phenotype (16):
- 2L1281: 2L1281<2L1281> (somatic clone) PMID:17603107
- 2L1296: 2L1296<2L1296> (somatic clone) PMID:17603107
- brk (brinker): brk<E427> PMID:10727857; brk<F124> PMID:10727857; brk<M68> PMID:10727857
- cora (coracle): cora<unspecified> PMID:30926832
- grh (grainy head): grh<IM> (embryonic stage 17) PMID:21187384
- hh (hedgehog): hh<AC> PMID:16396912
- mmy (mummy): mmy<IK63> PMID:16368930
- pan (pangolin): pan<13> PMID:9039917
- Sar1 (Secretion-associated Ras-related 1): Sar1<28> PMID:20520821
- sax (saxophone): sax<2> (dorsal) PMID:8044839; sax<1> (dorsal, maternal effect) PMID:8044839
- scra (scraps): scra<8> PMID:19297411
- Sec23 (Secretory 23): Sec23<9G> PMID:20520821
- Sec24CD (Secretory 24CD): Sec24CD<IP> PMID:20520821
- tyn (trynity): tyn<1> (larval stage) PMID:30576352
- Ubx (Ultrabithorax): Ubx<mABP> PMID:1680676
- udt (undicht): udt<f03018> (embryonic stage) PMID:30726744

Further genes annotated to more specific terms (11):
EcR, tkv, Cdk1, Myb, esg, Egfr, DENR, form3, lmgA, Mad, shg

Phenotype: embryonic/larval epidermis
Epidermis of the late embryo or larva.
Identifier: FBbt:00005398
Synonyms: larval epidermis
Parent terms: is a epidermis; part of larval integumentary system
Child terms with annotated genes: histoblast nest (11); embryonic/larval epidermal cell (1)
